# cellular response to nutrient

Organism: Homo sapiens
Source: Harmonizome dataset GO Biological Process Annotations
Set type: biological process
Association: gene-biological process associations from curated gene annotations
Measurement: association by literature curation

Any process that results in a change in state or activity of a cell (in terms of movement, secretion, enzyme production, gene expression, etc.) as a result of a nutrient stimulus. (Gene Ontology, GO_0031670)

Genes (14):
BGLAP, CDKN2B, COL1A1, GAS6, HMOX1, IL15, ITGB1, LEP, MDM2, PDK2, PPARG, SFRP1, TNC, XBP1

Link: http://amigo.geneontology.org/amigo/term/GO:0031670
